Organism: Homo sapiens
Source: ChEA3 tissue library, lymphatic
Content: genes co-expressed with the factor in samples of this tissue

Co-expressed genes (300):
MYLK3, KCNV1, HTN3, SHPRH, GADL1, PDE6A, NOPCHAP1, CYB5R4, AC008072.1, TAS2R30, OLA1P3, ZNF471, RP11-307A17.2, SMAD2, RP11-484L7.2, LINC02898, LRRTM4, PCDHA4, CCDC169, LHFPL5, FGF13, AKAP9, AKR1B15, YAF2, SETX,
HNRNPA1P54, VPS13B, PPP5D1P, ZNF66, EFCAB3, GALR1, RPAP2, KMT2C, ZNF493, TMEM78, L2HGDH, USF3, INTU, MBD5, RP11-386I23.1, TBCK, MYCBP2, CYB5R5, CLN5, ZNF445, ZNF670-ZNF695, ATP9B, ASH1L, FRK, SLC14A2,
EFCAB5, TMEM14EP, RP11-454F8.2, FOXL2NB, MCF2L2, CHRM5, ZNF141, TNRC6B, ZNF484, SPATA17, EPPIN, ZDHHC15, CHD9, ALG11, ANKRD44, ZNF407, SHOC1, ZNF506, OR7E94P, ODCP, WDPCP, KIAA1328, VPS13C, CRYBB2P1, ZNF562,
XKR6, TEX35, HYKK, ZNF292, TMEM182, RP5-1000K24.2, C4orf36, ZNF674, COA1, BRD10, DDHD1, C2orf81, TIGD1, JMJD1C, FBXO15, ATF7IP, RGR, PPIAL4G, YWHAQP5, CYP4F8, ZNF233, KCNJ6, AGO3, SP100, MIPOL1,
CSPG4P12, RAD51B, KAT7, BIRC6, TMC2, NXNL2, ZC3H11D, ASB4, INTS6, CDH8, AL023806.1, ORC4, SHISA9, RP11-9J18.1, RP11-455G16.1, ADAMTSL3, SPATA1, AL365202.1, VTI1A, VPS13D, CA6, MEIOC, SMG1, RP11-182I10.2, USP34,
TECRL, KIF6, XRN1, AC073333.1, SMG1P3, AC012513.4, RESF1, ARID1B, ACOT11, CENPC, RP11-44D5.1, FAM228B, PATE4, ANKRD12, MAS1, SLC24A2, RREB1, PCDHA10, ZNF333, MON2, NPAP1, GDAP2, SLC28A2, CCDC144A, RP11-274B21.1,
METTL22, NHLRC2, ZNF430, SCAF11, CTD-2179L22.1, LCLAT1, REV3L, TTC34, MPV17L, UBE3D, GSTO2, REXO1L1P, ZNF490, SLC6A20, FAM241A, B4GALNT2, ZBTB20, SOD2, TLR1, RP5-1049G16.4, AC069063.2, MTCO1P11, PHC3, BLTP1, MAP3K15,
NOS1, UTY, DENND4A, CHP2, ATP5MC2P3, BLOC1S6, RP11-34E5.4, MINAR2, SZT2, ATAD2B, TYW5, FRYL, PLXNC1, CCDC90B, RP11-536C10.3, SLC3A1, ZNF26, RAB11FIP1P1, AC063976.7, MAB21L3, CEACAM22P, MTRNR2L1, AC092881.1, BBIP1, CFL1P1,
RP11-10O17.1, ZKSCAN3, CYSLTR1, AC159540.14, ZNF268, ZNF814, CORIN, TPRXL, NCOA3, ZNF451, CCDC144BP, ADAM32, RP11-176H8.1, CCDC7, EYS, PARP14, ZNF100, HNRNPA3P15, SPG11, WFDC11, ERVW-1, RC3H1, TMEM212, ZNF207, DOCK8,
RP11-586D19.1, TUT4, CCDC141, KIAA2012, MRPS17P1, KCNA7, PRSS40A, CFLAR, ZNF37A, LRRC18, CATSPERG, LDHAL6CP, TRDMT1, ZNF782, CTC-281F24.3, EP300, DMTF1, KLC3, PRORY, ZNF460, CACNG8, SRD5A1, TMPPE, SAG, RP11-1264N5.1,
IQCF3, RP11-99A14.1, FNDC9, IREB2, AF111168.1, SLC5A12, EFHC1, DPY19L2P2, SLC35E3, ZNF585A, MTRFR, CCDC122, RPL32P3, TET2, GYG2P1, SLC16A7, RRP8, RP11-231P20.2, SON, TUT7, RAB5CP1, BNIP3P28, AC016712.1, RP11-294O2.1, MYH7B,
C2CD3, STK31, ATP5PDP4, RHD, MKLN1, PCDHB1, IGFL2, CTD-2542C24.2, NDE1P2, ZNF236, RICTOR, SLC13A4, ZNF415P1, SLC60A2, TSSC2, FBXL2, ZNF527, WDFY2, GVINP1, PDS5B, SLIRP-OT1, SPATA6L, RP11-111M22.2, PRDM7, RPS4XP5

Transcription factor: POU5F2 (POU domain class 5, transcription factor 2)
